GO term: tRNA (guanine(7)-N2)-methyltransferase activity
Species: Sus scrofa
Database: Gene Ontology annotations
Description: Catalysis of the reaction: guanosine(7) in tRNA + S-adenosyl-L-methionine = H+ + N(2)-methylguanosine(7) in tRNA + S-adenosyl-L-homocysteine.
Identifier: GO:0160118
Parent terms: is a N-methyltransferase activity; is a tRNA (guanine) methyltransferase activity
Aspect: molecular function
Evidence codes: IEA electronic annotation

Genes annotated directly (1):
- THUMPD3 (THUMP domain containing 3): enables, IEA
